# Sacral Agenesis with Vertebral Anomalies

Organism: Homo sapiens
Source: Rat Genome Database disease ontology annotations
Evidence codes: IAGP association of genotype and phenotype

Genes annotated directly (1):
- TBXT (T-box transcription factor T): IAGP from ClinVar; IAGP from OMIM

Identifier: DOID:9004975
Synonyms: SACRAL AGENESIS-ABNORMAL OSSIFICATION OF THE VERTEBRAL BODIES-PERSISTENT NOTOCHORDAL CANAL SYNDROME; SAVA
Parent terms: is a genetic disease; is a Musculoskeletal Abnormalities
